R4AL(WBbt:0004030)
Caenorhabditis elegans, WormEnrichr library Anatomic Associations WormBase 2018

Set type: genes associated with an anatomical structure

Genes (27):
- arl-13 (ADP-ribosylation factor-like protein 13B)
- arl-6 (ADP-ribosylation factor-like protein 6)
- bbs-1 (BBSome complex member BBS1)
- bbs-2 (BBSome complex member bbs-2)
- bbs-5 (BBSome complex member bbs-5)
- bbs-8 (Tetratricopeptide repeat protein 8)
- ceh-13 (Homeobox protein ceh-13)
- che-13 (Intraflagellar transport protein che-13)
- che-2 (WD_REPEATS_REGION domain-containing protein)
- cho-1 (High-affinity choline transporter 1)
- dmd-3 (Doublesex- and mab-3-related transcription factor dmd-3)
- eat-20 (Abnormal pharyngeal pumping eat-20)
- ida-1 (Receptor-type tyrosine-protein phosphatase-like ida-1)
- ins-2 (putative insulin-like peptide beta-type 2)
- ldb-1 (LIM domain-binding protein 1;LIM interaction domain-containing protein)
- lov-1 (Location of vulva defective 1)
- mab-20 (Semaphorin-2A)
- mab-21 (Protein male abnormal 21)
- mab-23 (DM domain-containing protein mab-23)
- mab-3 (Protein male abnormal 3)
- mec-6 (Mechanosensory abnormality protein 6)
- osm-12 (BBSome complex member bbs-7)
- osm-5 (Intraflagellar transport protein 88 homolog)
- pkd-2 (Polycystin-2)
- sop-3 (Mediator complex subunit 1;Mediator of RNA polymerase II transcription subunit 1.1)
- unc-130 (Forkhead box protein unc-130)
- unc-17 (Vesicular acetylcholine transporter unc-17)
